Organism: Homo sapiens
Source: Probes & Drugs

Targets (6):
- OR51E2 (olfactory receptor family 51 subfamily E member 2): cellular pActivity 9.1
- AKR1B10 (aldo-keto reductase family 1 member B10): biochemical pActivity 6.41
- AR (androgen receptor): biochemical pActivity 7.7
- CYP19A1 (cytochrome P450 family 19 subfamily A member 1): biochemical pActivity 6.05
- AKR1B1 (aldo-keto reductase family 1 member B): biochemical pActivity 4.6
- HSD17B1 (hydroxysteroid 17-beta dehydrogenase 1): inhibitor

Compound: Androstanedione
